microRNA set: Notch signaling involved in heart development (GO:0061314)
Species: Rattus norvegicus
Database: miEAA, GO Annotations indirect mature

microRNAs (4):
- rno-miR-203a-3p
- rno-miR-34a-3p
- rno-miR-34a-5p
- rno-miR-652-3p
